# Female Genital Diseases

Organism: Homo sapiens
Source: Enrichr library DisGeNET
Set type: genes associated with a disease
Resource: https://www.disgenet.org

Genes (11):
- CXCL8 (C-X-C motif chemokine ligand 8)
- CYP19A1 (cytochrome P450 family 19 subfamily A member 1)
- CYP1A1 (cytochrome P450 family 1 subfamily A member 1)
- CYP1A2 (cytochrome P450 family 1 subfamily A member 2)
- CYP2B6 (cytochrome P450 family 2 subfamily B member 6)
- FGR (FGR proto-oncogene, Src family tyrosine kinase)
- IL6 (interleukin 6)
- LGALS9 (galectin 9)
- NCOA2 (nuclear receptor coactivator 2)
- S100A7 (S100 calcium binding protein A7)
- SULT1A1 (sulfotransferase family 1A member 1)
